Relations of Homo sapiens CYB5D1 in MSigDB transcription factor motif sets, through Pathway Commons

CYB5D1 has its expression controlled by FOXO4; GATA3; ITGAL; LMO2; MAZ; NFE2L1; NR1H4; SOX9.